Organism: Homo sapiens
Source: GenCC gene-disease validity submissions

Genes (1):
- SYCE1 (synaptonemal complex central element protein 1): strong (autosomal recessive, Labcorp Genetics (formerly Invitae)) PMID:246392 PMID:25899990; strong (autosomal recessive, PanelApp Australia) PMID:25062452 PMID:31916078

Disease: spermatogenic failure 15
Identifier: MONDO:0014847
